Set: KMH2
Species: Homo sapiens
Database: Harmonizome dataset CCLE Cell Line Gene Mutation Profiles
Description: Human Hodgkin lymphoma cell line, established from the pleural effusion of a 37-year-old man with Hodgkin lymphoma (mixed cellularity progressing to lymphocyte depletion; stage IV at relapse) in 1974. (BRENDA Tissue and Enzyme Source Ontology, BTO_0004972)
Set type: cell line
Association: gene-cell line associations by mutation of gene in cell line
Measurement: gene mutation by hybrid capture sequencing

Genes (126):
AAK1, ADAM28, ADGRG4, AKAP12, AKAP9, ALPK1, ALPK2, ALPK3, ASTN1, AURKC, BLM, BMP4, BUB1B, CACNB2, CARD11, CARD9, CDC42, CDK11B, CDK13, CDK14, CDK3, CEP43, CHIC2, CHRNA5, CLTCL1,
CNTN1, COL14A1, CREB3L2, CSMD3, CTSS, CXCR2, DNAH8, DRD2, DYRK1A, EDNRB, EGFR, EIF5A, EPHA7, ERCC4, ETV1, FANCF, FGFR3, FLI1, FN1, FOXP1, GAK, GHR, GRB2, GRIA3, GRK4,
GUCY2C, HIF1A, HIPK2, HNF1A, HNRNPH1, ILK, ITGA10, ITGB4, ITIH6, ITPR2, KIAA1549, KLK7, KMT2A, LATS2, MAF, MAML3, MAP2K1, MAP3K1, MAP3K14, MAP3K2, MAPK12, MAPKAPK3, MAPKBP1, MCF2, MCM4,
MTOR, MYLK3, MYO18B, N4BP2, NCAM1, NCOA2, NCOA3, NEK3, NFIA, NFKBIA, NOTCH2, NPR1, NR1H2, NUP214, PAFAH1B2, PAX3, PDGFRA, PDZRN4, PIK3C2A, PIK3C2G, PLEKHA5, PREX2, PRKCA, PRKD2, PRKDC,
RAF1, RAPGEF2, RASGRF1, RGL2, ROR1, RPL22, RPS6KA1, SACS, SLC45A3, STK25, STK26, STK31, TAF1L, TAOK3, TGFB2, TIAM1, TIE1, TLK1, TP63, TRPM6, TSSK6, TTN, UNC13C, VAV1, VEGFC,
VRK3
